Set: AQP1
Species: Homo sapiens
Database: Harmonizome dataset Pathway Commons Protein-Protein Interactions
Description: aquaporin 1 (Colton blood group). Aquaporins are a family of small integral membrane proteins related to the major intrinsic protein (MIP or AQP0). This gene encodes an aquaporin which functions as a molecular water channel protein. It is a homotetramer with 6 bilayer spanning domains and N-glycosylation sites. The protein physically resembles channel proteins and is abundant in erythrocytes and renal tubes. The gene encoding this aquaporin is a possible candidate for disorders involving imbalance in ocular fluid movement. Several transcript variants encoding different isoforms have been found for this gene. [provided by RefSeq, Jun 2010] (NCBI Entrez Gene Database, 358)
Link: http://www.ncbi.nlm.nih.gov/gene/358
Set type: interacting protein
Association: protein-protein associations from low-throughput or high-throughput protein-protein interaction data
Measurement: association by data aggregation

Genes (11):
- ADAMTSL4 (ADAMTS like 4)
- CCDC85B (coiled-coil domain containing 85B)
- CREB3 (cAMP responsive element binding protein 3)
- EFEMP2 (EGF-like fibulin extracellular matrix protein 2)
- EPHB2 (EPH receptor B2)
- KCTD17 (potassium channel tetramerization domain containing 17)
- KRTAP4-12 (keratin associated protein 4-12)
- MDFI (MyoD family inhibitor)
- PICK1 (protein interacting with PRKCA 1)
- PRKCA (protein kinase C alpha)
- TRIP6 (thyroid hormone receptor interactor 6)
